Relations of Homo sapiens BHLHE40 in curated interaction databases, through Pathway Commons

BHLHE40 interacts with AAMP (IntAct/BioGRID) [PMID 25416956, 29892012]; AANAT (IntAct/BioGRID) [PMID 25416956, 25910212]; APH1A (BioGRID) [PMID 21988832]; ATF1 (BioGRID) [PMID 35659652]; ATXN1 (IntAct/BioGRID) [PMID 32296183]; B2M (IntAct) [PMID 20064372]; BHLHE41 (BioGRID/HPRD) [PMID 15193144, 15560782]; BMAL1 (HPRD) [PMID 12397359]; BRD7 (IntAct/BioGRID/HPRD) [PMID 16169070]; BTRC (IntAct/BioGRID) [PMID 25202122, 26091241, 28514442, 33961781]; BUB3 (BioGRID) [PMID 35659652]; BYSL (IntAct/BioGRID) [PMID 32296183]; CALML3 (IntAct/BioGRID) [PMID 21988832]; CCNK (IntAct/BioGRID) [PMID 25416956]; CDPF1 (IntAct/BioGRID) [PMID 25416956]; CHD3 (IntAct/BioGRID/HPRD) [PMID 16169070]; CORO1C (BioGRID) [PMID 35659652]; CORO2B (BioGRID) [PMID 35659652]; COX5B (IntAct/BioGRID) [PMID 25416956, 31515488]; CREM (IntAct/BioGRID) [PMID 32296183]; CSNK2A1 (IntAct) [PMID 23555304]; CSNK2A2 (IntAct) [PMID 23555304]; CSNK2B (IntAct) [PMID 23555304]; DAB1 (IntAct/BioGRID) [PMID 25416956]; DAZAP2 (IntAct/BioGRID) [PMID 32296183].
BHLHE40 interacts with DVL3 (IntAct/BioGRID) [PMID 32296183]; EHHADH (IntAct/BioGRID) [PMID 25416956]; ELAVL1 (BioGRID) [PMID 19322201]; EML4 (BioGRID) [PMID 35659652]; ENO1 (IntAct/BioGRID) [PMID 21988832]; EZH2 (IntAct) [PMID 23555304]; FAM83A (IntAct/BioGRID) [PMID 32296183]; FBLN1 (IntAct/BioGRID) [PMID 21988832]; FBXL15 (IntAct) [PMID 23555304]; FBXW11 (BioGRID) [PMID 25202122, 25515538, 33961781]; FUS (BioGRID) [PMID 35659652]; FXR1 (IntAct/BioGRID) [PMID 21653829]; GATA4 (BioGRID) [PMID 35659652]; GMCL2 (IntAct/BioGRID) [PMID 25416956]; GNB2 (BioGRID) [PMID 35659652]; GPSM1 (IntAct/BioGRID) [PMID 32296183]; H4C1 (BioGRID) [PMID 30804502]; H4C11 (BioGRID) [PMID 30804502]; H4C12 (BioGRID) [PMID 30804502]; H4C13 (BioGRID) [PMID 30804502]; H4C14 (BioGRID) [PMID 30804502]; H4C15 (BioGRID) [PMID 30804502]; H4C16 (BioGRID) [PMID 30804502]; H4C2 (BioGRID) [PMID 30804502]; H4C3 (BioGRID) [PMID 30804502].
BHLHE40 interacts with H4C4 (BioGRID) [PMID 30804502]; H4C5 (BioGRID) [PMID 30804502]; H4C6 (BioGRID) [PMID 30804502]; H4C8 (BioGRID) [PMID 30804502]; H4C9 (BioGRID) [PMID 30804502]; HDAC1 (IntAct/DIP/BioGRID) [PMID 10737769, 22723347]; HIVEP1 (BioGRID) [PMID 21988832, 32296183]; HNRNPLL (BioGRID) [PMID 26871637]; IRF9 (HPRD) [PMID 16169070]; KLHDC7B (IntAct/BioGRID) [PMID 32296183]; KRTAP1-3 (IntAct/BioGRID) [PMID 32296183]; KRTAP19-1 (IntAct/BioGRID) [PMID 32296183]; KRTAP19-5 (IntAct/BioGRID) [PMID 32296183]; KRTAP19-7 (IntAct/BioGRID) [PMID 32296183]; KRTAP23-1 (IntAct/BioGRID) [PMID 25416956]; KRTAP6-1 (IntAct/BioGRID) [PMID 32296183]; KRTAP6-2 (IntAct/BioGRID) [PMID 32296183]; KRTAP8-1 (IntAct/BioGRID) [PMID 32296183]; LARP4 (IntAct/BioGRID) [PMID 25416956]; LASP1 (IntAct/BioGRID) [PMID 32296183]; LMO3 (IntAct/BioGRID) [PMID 32296183]; MAGED1 (IntAct/BioGRID) [PMID 25416956, 32296183]; MCRS1 (IntAct/BioGRID) [PMID 32296183]; MDM2 (IntAct) [PMID 17347673]; MTCL2 (IntAct/BioGRID) [PMID 32296183].
BHLHE40 interacts with MYOD1 (BioGRID) [PMID 17487425]; NAA50 (IntAct/BioGRID) [PMID 25416956, 32296183]; NEK6 (IntAct/BioGRID) [PMID 32296183]; NFIL3 (IntAct) [PMID 23555304]; NOC4L (IntAct/BioGRID) [PMID 25416956]; NONO (IntAct) [PMID 23555304]; NPAS2 (IntAct) [PMID 23555304]; NR1D2 (IntAct) [PMID 23555304]; NUMBL (BioGRID) [PMID 21988832]; NUP155 (BioGRID) [PMID 34079125]; PDE6G (IntAct/BioGRID) [PMID 25416956]; PER2 (IntAct) [PMID 23555304]; PFDN5 (IntAct/BioGRID) [PMID 32296183]; PHF1 (IntAct/BioGRID) [PMID 32296183]; PLEKHB2 (IntAct/BioGRID) [PMID 25416956]; PML (BioGRID) [PMID 34795231]; POU6F2 (IntAct/BioGRID) [PMID 32296183]; PPP1CA (IntAct) [PMID 23555304]; PPP1CB (IntAct) [PMID 23555304]; PPP1CC (IntAct) [PMID 23555304]; PPP2CA (IntAct) [PMID 23555304]; PPP2R1A (IntAct) [PMID 23555304]; PPP2R1B (IntAct) [PMID 23555304]; PPP2R5D (IntAct) [PMID 23555304]; PPP2R5E (IntAct) [PMID 23555304].
BHLHE40 interacts with PRKAA1 (IntAct/BioGRID) [PMID 25416956]; PRPF19 (BioGRID) [PMID 35659652]; PRR20A (BioGRID) [PMID 32296183]; PRR20B (BioGRID) [PMID 32296183]; PRR20C (BioGRID) [PMID 32296183]; PRR20D (IntAct/BioGRID) [PMID 32296183]; PRR20E (BioGRID) [PMID 32296183]; RAD54L2 (IntAct/BioGRID) [PMID 32296183]; RBFOX1 (IntAct/BioGRID) [PMID 24722188, 32296183]; RBM11 (IntAct) [PMID 35914814]; RBM23 (IntAct/BioGRID) [PMID 25416956]; RBPMS (IntAct/BioGRID) [PMID 25416956]; RBPMS2 (IntAct/BioGRID) [PMID 32296183]; RHOBTB3 (IntAct/BioGRID) [PMID 25416956, 31515488, 32296183]; RHOJ (IntAct/BioGRID) [PMID 25416956]; RIGI (BioGRID) [PMID 32513696]; ROR2 (IntAct/BioGRID) [PMID 32296183]; RORB (IntAct) [PMID 23555304]; RORC (IntAct) [PMID 23555304]; RXRA (IntAct/BioGRID) [PMID 19786558, 29234281]; SEC31A (BioGRID) [PMID 35659652]; SETDB1 (IntAct/BioGRID/HPRD) [PMID 16169070]; SIN3A (BioGRID) [PMID 10737769]; SKP1 (BioGRID) [PMID 33961781]; SMAP2 (IntAct/BioGRID) [PMID 32296183].
BHLHE40 interacts with SMARCB1 (IntAct/BioGRID) [PMID 27229929]; SMYD1 (IntAct/BioGRID) [PMID 25416956, 29892012, 31515488, 32296183]; SOX15 (IntAct/BioGRID) [PMID 25416956]; STAT3 (BIND/BioGRID/HPRD) [PMID 15223310]; STK19 (IntAct/BioGRID) [PMID 25416956, 32296183]; TAF3 (BioGRID) [PMID 35659652]; TCF3 (BioGRID) [PMID 9050988]; TENT5A (BioGRID) [PMID 32296183]; TENT5B (IntAct/BioGRID) [PMID 32296183]; TLE5 (IntAct/BioGRID) [PMID 25416956, 32296183]; TNFSF14 (IntAct) [PMID 33179750]; TNIP2 (BioGRID) [PMID 27609421]; TOB2 (IntAct/BioGRID) [PMID 25416956]; TOLLIP (IntAct/BioGRID) [PMID 20936779]; TP53 (IntAct/DIP/BioGRID) [PMID 17347673, 22723347]; TP53BP1 (IntAct/BioGRID) [PMID 29656893]; TTC23 (IntAct/BioGRID) [PMID 25416956]; TUBA8 (BioGRID) [PMID 25416956]; TXNL4B (IntAct/BioGRID) [PMID 25416956]; UBE2I (IntAct/BioGRID) [PMID 11278694]; UPF1 (BioGRID) [PMID 35659652]; USP17L9P (BioGRID) [PMID 25202122]; USP21 (BioGRID) [PMID 25202122]; USP54 (IntAct/BioGRID) [PMID 32296183]; VAC14 (IntAct/BioGRID) [PMID 25416956, 32296183].
BHLHE40 interacts with VENTX (IntAct/BioGRID) [PMID 32296183]; VIM (IntAct/BioGRID/HPRD) [PMID 16169070]; VIRMA (BioGRID) [PMID 29507755]; WT1 (IntAct/BioGRID) [PMID 32296183]; ZFHX3 (IntAct/BioGRID) [PMID 32296183]; ZHX1 (IntAct/BioGRID) [PMID 16169070].